Organism: Mus musculus
Source: TransmiR v3, ChIP-seq

Level 1: binding at a predicted promoter (9):
- mmu-mir-101c
- mmu-mir-103-1
- mmu-mir-1942
- mmu-mir-361
- mmu-mir-688
- mmu-mir-6917
- mmu-mir-7065
- mmu-mir-7687
- mmu-mir-8107

Level 2: binding at a promoter supported by high-throughput data (5):
mmu-mir-1951, mmu-mir-3091, mmu-mir-686, mmu-mir-7054, mmu-mir-709

Transcription factor: Nkx2-2 (NK2 homeobox 2)
